Organism: Homo sapiens
Source: miEAA, miRBase Pubmed precursor

microRNAs (11):
hsa-mir-106b, hsa-mir-125b-1, hsa-mir-125b-2, hsa-mir-130b, hsa-mir-140, hsa-mir-146a, hsa-mir-181b-1, hsa-mir-181b-2, hsa-mir-185, hsa-mir-210, hsa-mir-324

microRNA set: 15800047
